Organism: Sus scrofa
Source: Gene Ontology annotations
Aspect: molecular function
Evidence codes: IBA biological aspect of ancestor; IEA electronic annotation; ISS sequence or structural similarity

Genes annotated directly (4):
- IGF2 (insulin like growth factor 2): enables, ISS
- IL1B (interleukin 1 beta): enables, ISS
- PPIA (peptidylprolyl isomerase A): enables, ISS; IEA
- SPP1 (secreted phosphoprotein 1): enables, ISS; IBA; IEA

Genes annotated directly: enables, IBA (15):
FERMT1 ITGB2 NF2 FERMT2 GPNMB ITGB5 ITGBL1 TLN2 CCN4 ITGB4 CCN6 ITGB1BP1 ITGB7 LAMB1 CCN5

Genes annotated directly: enables, IEA (51):
LOC100512920, TSPAN4, SYK, CDH17, IBSP, S1PR3, S1PR2, THY1, ICAM5, CXADR, CIB2, LGALS8, ADAM17, MYH9, NISCH, ITGB3, FBN1, KDR, CXCL12, PTN, ANGPTL3, CD226, EMP2, FAP, PLPP3,
P4HB, ICAM3, SRC, CALR, ISG15, JAM2, ICAM4, COL4A3, TNN, VCAM1, CD81, ICAM1, LAMB2, SELP, PTPRZ1, THBS1, F11R, NPNT, LRP12, JAML, ITGAV, ICAM2, ITGA5, LAMA5, SVEP1,
COMP

Genes annotated directly: enables, IBA; IEA (13):
ADAM15, ADAM9, CCN1, CCN2, CCN3, FERMT3, FN1, ITGB1, ITGB6, JAM3, SEMA7A, TLN1, VTN

Genes annotated directly: enables, IEA; ISS (4):
- FGF1 (fibroblast growth factor 1)
- CD9 (CD9 molecule)
- VWF (von Willebrand factor)
- TNC (tenascin C)

Further genes annotated to more specific terms (2):
MADCAM1 EMILIN1

GO term: integrin binding
Binding to an integrin.
Identifier: GO:0005178
Parent terms: is a signaling receptor binding; is a protein-containing complex binding; is a cell adhesion molecule binding
Child terms with annotated genes: integrin binding involved in cell-matrix adhesion (4)
